sucrose transport
Danio rerio, Gene Ontology annotations

The directed movement of sucrose into, out of or within a cell, or between cells by means of some agent such as a transporter or pore. Sucrose is the disaccharide fructofuranosyl-glucopyranoside.

Identifier: GO:0015770
Parent terms: is a disaccharide transport
Aspect: biological process
Evidence codes: IEA electronic annotation

Genes annotated directly (1):
- slc45a4b (solute carrier family 45 member 4b): involved in, IEA
